# ZNF777 (zinc finger protein 777)

Organism: Homo sapiens
Source: ChEA3 tissue library, ovary
Content: genes co-expressed with the factor in samples of this tissue

Co-expressed genes (300):
FSCN1P1 RP11-16L9.1 XXBAC-B562F10.12 MDFI SIM1 FADS6 DAW1 RC3H2 ZNF567 MAGI3 SLC6A9 AC254944.1 PRMT1P1 CHCHD2P6 ACYP2 ACER1 SLC60A2 FCHO1 MAMSTR PPFIA3 TMEM185A NMNAT3 RP11-12M9.4 IL11RA RAB25
RP11-465N4.2 JMJD7 ADAM1B PDE2A DISP3 WDR59 LRRIQ3 MYCN MYH7B RAB26 RP11-349N19.2 ABHD17AP1 KCNAB2 ATG9B ECE2 COG8 TRIM60 LTBP1 SYT8 CACNA1G FZD7 EGLN2 ZNF672 RAVER1 GNPTAB
EVL USP19 ADCK2 FBXO41 PAX3 DDX51 SLC2A8 IGDCC3 GRK3 RP11-276H19.4 CAMLG MCRIP1 NLRP11 FAM27D1 RHOT2 HIPK2 DOC2B SIRPB2 ID2 KCNH4 DCTN1 DCHS1 ARMC6 SLIRP-OT1 PKD1
DBR1 RASL11B POLRMT LL22NC03-23C6.15 TSPAN18 CTD-2616J11.15 MYBPC3 RP11-265D19.8 IGLV3-15 MTCO2P3 RP11-726G23.3 OR4R1P KRTAP19-10P LL22NC03-84E4.8 AC097463.2 RP11-73B8.3 RP11-359P14.3 RP11-174C7.1 RP11-745K9.2 RPL7AP13 AC004866.1 RP11-448N11.3 RP11-359P18.5 RP4-655L22.5 RP11-790I12.3
RPS29P25 IGLVVII-41-1 RP13-324D24.1 RP13-34L8.8 RP11-89M20.1 IGKV3OR2-5 AP001506.1 CTD-2060F24.1 RFPL4AP7 RP3-354N19.1 CTD-3073N11.7 MTND4LP25 RP11-121C1.1 RP4-668E10.3 ANKS1B RP11-960H2.1 CU104787.1 RP11-567B20.1 RP3-380C13.2 RP11-5K16.3 RP11-790I12.4 LL22NC03-84E4.13 RPS28P1 RP11-569H17.1 AF196972.10
RP11-38O14.6 RP13-77O11.12 RP11-281H11.2 RP11-443C10.3 RP1-60G11.1 AC107399.1 RP11-2L13.1 OR10AK1P RP11-29A2.1 RP11-598G2.1 AC027124.3 RP1-90J20.10 RP11-453D21.1 RP11-168J5.2 RP5-1193P9.2 TAAR7P NDUFA5P7 RP5-1051D14.2 RP5-905H7.4 RP11-370P15.1 RP11-726G23.8 RPS27P18 RP11-651H2.1 RP11-408E5.8 AC137675.1
RP11-429G17.2 RNF138P2 PYY3 RP11-790L1.3 RP11-521D12.4 AC087499.8 CTD-3216D2.4 RPL34P29 RP11-802H3.1 TSEN15P3 RP11-468N14.3 OR5BM1P AC114755.2 KRTAP8-3P AC005626.3 AC053503.2 LL22NC03-84E4.11 RP11-492L8.1 IGHVIII-25-1 SNRPGP6 RP11-279O22.1 RP11-463M14.1 GS1-388B5.6 RP5-1014O16.10 MTND4LP26
RP5-1014O16.9 RPL36P1 RP11-390C19.1 RP11-129I12.3 RP11-358N4.5 LCE3B RP11-14J7.1 RP5-945F2.1 MTATP6P30 RP11-284L19.1 RP11-23A22.1 RP11-118M12.1 RP1-197O17.3 RP6-166C19.22 AC007115.3 UBE2V1P10 CTD-2533K21.1 RP11-144A16.4 RP11-56O18.1 PRELID3BP2 AC005176.1 KRTAP19-9P AP000567.27 RP11-384D10.1 RP11-380N8.6
RP11-80F22.16 TIMM9P3 GXYLT1P1 IGHVIII-26-1 AC005176.3 IGLVIV-66-1 RP11-107P7.2 RP11-248E9.4 CYP3A137P IGKV2D-19 IGHVIII-67-2 RP11-1437A8.2 RP1-66C13.1 RP11-453N3.7 SS18L2P2 AP000362.1 CYP3A54P RP11-42I10.3 RP11-221H10.1 RP11-321E2.11 RP11-726G23.6 RP3-388N15.2 RP4-668E10.2 IGHJ1P RP11-175M2.1
IGHVII-49-1 IGHVII-1-1 RP11-822P1.1 OR1AC1P RP1-91N13.1 RP11-295P22.3 RP11-529A4.5 COX6B1P7 RP11-536C10.15 AC005794.1 CTD-2533K21.2 AC010518.3 CTD-2230M5.1 RP11-488I4.2 RP11-1437A8.7 RP11-23E10.7 RP11-665E10.3 RP11-774G5.1 IGLVI-42 MTCO1P56 RPL22P5 KRT19P6 RP11-483E23.10 KRTAP19-11P TRBJ2-6
AC139712.1 CTD-2537L20.1 RP11-468N14.8 RP11-677O4.5 TRMT112P5 UBE2G2 GS1-309P15.3 RP11-576N17.6 CH17-184J24.3 CH17-184J24.4 CH17-220P3.1 CH17-220P3.2 CH17-220P3.3 RP6-166C19.12 RP6-166C19.13 RP6-166C19.15 RP6-166C19.19 RP6-166C19.21 IGHD2OR15-2A IGHD2OR15-2B RP13-24G8.2 REREP1Y RP5-1014O16.1 IGHVIII-67-4 AC096649.1
SNRPFP3 AC087651.2 IGHVIII-5-1 RP11-32B5.4 RP5-1077B9.5 RP11-147B8.2 RP11-609L23.3 RP6-166C19.16 AC132479.4 CTD-2057D4.2 AC087651.1 XXBAC-BCX105G6.11 RP11-144A16.5 YWHAEP2 RBMY1F CH17-184J24.5 DLGAP5P1 H2ACP1 OR4X7P FABP5P13 RBMY1J RP6-166C19.17 RP6-166C19.20 GU182360.3 RP11-524L6.3
